Organism: Homo sapiens
Source: MSigDB 2026.2.Hs, GO biological process

Members (73):
ABCA2, B4GALT5, B4GALT6, BNIP3, BOK, CADM4, CD9, CDK5, CDKN2C, CFH, CLCN2, CLU, CNP, CNTN1, CNTNAP1, CSK, CXCR4, DAAM2, DAG1, DRD3, DUSP10, DUSP15, EIF2B1, EIF2B2, EIF2B3,
EIF2B4, EIF2B5, FA2H, GPM6B, GPR17, GSTP1, HES1, HES5, IL34, LPAR1, LYN, MAG, MDK, MIOS, MIR26A1, MYRF, NF1, NOTCH1, NSUN5, NTRK2, OLIG1, OLIG2, OPALIN, PLP1, PRMT5,
PTEN, PTN, PTPRZ1, QKI, SHH, SLC45A3, SLC8A3, SOX1, SOX10, SOX11, SOX13, SOX6, SOX8, SOX9, TENM4, TGFB1, TMEM98, TNFRSF1B, TNFRSF21, TPPP, VTN, ZNF365, ZNF488

Set: GOBP_OLIGODENDROCYTE_DIFFERENTIATION
oligodendrocyte differentiation
Exact source: GO:0048709
